# HCC827

Organism: Homo sapiens
Source: Harmonizome dataset Achilles Cell Line Gene Essentiality Profiles
Set type: cell line
Association: gene-cell line associations by sensitivity of cell line to gene knockdown
Measurement: relative cell proliferation

Increased fitness (190):
RB1CC1, TCF7, RAP2C, CNTRL, NLGN4X, COX7C, ADGRE3, OCRL, TSC22D2, ZNF560, RGS17, DNAJC10, ANGPT2, SERPINA2, ZNF766, ABCB9, INS-IGF2, BBS1, POM121C, KDM2A, RANBP2, POM121, ZNF100, SP3, STX6,
CLTA, SYT7, FBXW2, CCT6A, MAPKAPK2, SATL1, SNTB1, PDCD1, DRP2, TSPAN17, CAMK1G, ARL1, ZWILCH, FGFR3, FASN, SLC28A3, ZNF676, ITPR3, TGFBR3, CLCA4, LHX5, RPL7, DRG2, PTGFR, BTK,
SORCS2, KDM5D, CLASP1, MMP21, DPYD, CCR7, NCOA2, RCOR3, MDM4, NPRL2, HSPA1B, APBB1, RAB23, PTRH2, NME4, ZNF208, TARDBP, SERHL2, IKBKB, CALML3, SPINK2, YME1L1, IRF8, BAAT, SHOX,
ARNT, KIF5A, CCR1, ESX1, DHX29, ABCC8, COG2, YES1, RBM19, DNAJC7, MICAL2, ZFAND3, UBE2H, CPB1, STARD8, MAN2A2, FBXO21, AFF1, DDX52, ACP7, IRF2BP1, KIFC1, NCLN, AP4S1, MLC1,
PSEN1, MRGPRF, PECAM1, BRAF, SAR1B, RASSF2, ATXN10, FGG, MCHR1, TIMP3, FBXO24, AP3B1, MUCL3, ZMAT2, BAG4, MED13L, GNG7, LYZL1, IFNA8, DSG4, TAF1B, SEM1, LYRM2, GTF2A2, AWAT2,
PSIP1, POLR2H, ZNF25, RUFY1, PDILT, KCTD10, PCDHA4, TBX4, RGS1, PCDHB14, CYP4A22, RPS6KA1, TAF4, MXI1, SFSWAP, LRP3, ERBB2, METTL14, NUP98, LPAR2, HPGDS, ACLY, SULT1C2, ADAMTS6, RAX2,
RXRG, OPA3, TSHZ2, D2HGDH, QDPR, PAFAH1B1, NR3C2, EGFL6, RPN1, ZRANB1, SIAH3, BRD8, BDH2, MSL2, PIP5KL1, KDM4A, DBNL, KRT6A, BRWD1, DOCK5, HOXA10, MAPK1, SLC1A7, HYAL1, GAB1,
MLEC, ACOT2, SLC25A20, PPP4R1, BHMT2, NFYB, TECTA, IGF2, NSD3, SENP5, HDAC10, RWDD2A, LPA, MOCS2, TCERG1L

Decreased fitness (184):
CACNA1I, LGR6, MGMT, AQP3, WNT10B, GPR65, PTGIR, ZNF619, PLD6, RPS6KL1, SP7, PLAGL2, TAS2R20, SCN1A, SERTAD3, SPARC, ADAMTS18, OR2G2, ANOS1, IL7R, GAL3ST4, ALS2CL, RBP5, FN3K, ZNF439,
USP17L5, KAT2B, PLEKHG3, CCL14, COX7B2, IFNK, POFUT2, REPIN1, SERPINB8, PCDHGC3, NONO, DMBX1, PIAS3, ANXA1, DCLRE1B, KCTD8, DLL3, POMC, ZNF711, PMS2, UBAP1, GPS1, SLC28A1, MGP, PDHA2,
ZNF282, USP49, ABCB5, TIAM1, USP17L1, ATOH7, PTP4A2, FPGT, SNTB2, CXCL1, ZCCHC9, KNG1, PDLIM5, MICU1, DUSP18, PEX11B, APOA2, YWHAQ, AGPAT5, ALX4, IMPACT, KCNE4, LSM2, B3GAT2, ADRA1B,
MC5R, WSB2, AEBP1, IL27RA, CEPT1, CNP, ARHGEF19, PITRM1, WDR54, TRAF4, PQBP1, HBE1, SP2, PIK3R5, PSMA8, ATF2, TGIF1, RABGGTA, ATP5PB, MAP4K2, HPD, DTX2, GPR19, TSKU, KDM3A,
RRM2, FTH1P3, INTS3, CHRFAM7A, HOXA4, DLG5, NPC2, S100A10, VN1R1, IL7, BHLHE22, ALG8, TYROBP, ATP6V1B2, WWOX, CDH3, USP17L3, SLC25A27, PPP1R16B, UGDH, TTK, PAQR6, ZFP36L2, KLK15, CACNA2D4,
GEMIN2, PXK, FBXO3, MIB2, ABCA7, OGFOD2, LRP12, MYL4, NFKBIB, TSPO, RNASE6, SARDH, KLK4, RAB36, WFDC5, GRIK3, ST8SIA6, HAND2, ZBTB22, CYP2W1, ELOB, RASGEF1C, VPS29, MKRN3, STK17B,
OR2T12, CEACAM6, MAST2, HOXC13, ZNF787, FCGR1A, CDK4, TNK2, SHBG, AQP12A, PUF60, CNNM1, MMP23A, DOP1A, IGFBP4, MAN2B1, CACNG2, PGLS, HTRA4, POU4F3, IL4R, ZNF146, CDK18, TMPRSS13, THBS3,
MYO1A, TMED6, KLF15, M6PR, ZNF213, TRPM2, GRHL2, TFAP2E, HLA-DRB1
